Transcription factor: ZNF599 (zinc finger protein 599)
Species: Homo sapiens
Database: ChEA3 tissue library, lymphatic
Content: genes co-expressed with the factor in samples of this tissue

Co-expressed genes (300):
ZNF667, ASB11, LINC03042, GRK7, RP11-1016B18.1, RP11-617J18.1, RP11-74M13.4, CELF4, RP11-490K7.4, ZNF90P3, LRRC10, KLF2P4, RP11-762H8.2, CCNB3P1, LCTL, PCSK2, RPL7P25, MYO15A, AC004980.9, NANOGP1, FAXC, SLC15A1, REPS1, RPH3A, MYT1L,
USH1G, PHB1P5, DPYSL5, SLC47A2, KCNH6, CEP126, CYP2D8P, MS4A5, CTD-2206N4.4, PBOV1, TFF2, POU5F1P4, PIP5KL1, DPPA4, NOXO1, SEZ6, RP1-296G17.3, CNPY1, GRM6, RP11-369K16.1, RPS3AP34, AMER2, RSPH3, SINHCAFP2, KCNA6,
RP11-234A1.1, SPATA46, APOBEC2, AC021106.1, OR4A14P, POLR3DP1, NACA2, CTD-3105H18.14, RP11-203I2.2, GTF2IP11, FGF8, ASIC4, THAP12P1, IGSF11, ELOA3BP, ERCC6, NUFIP1P1, EZH2P1, MC2R, ELAVL3, CIMIP5, RP11-697H10.1, MTCO3P43, RP1-99E18.2, BARHL1,
YWHAZP4, CTC-441N14.4, MAEL, DUX4L32, FAM227A, CD164L2, BEST2, ESRRG, RIMS2, CICP9, RPL18AP15, RP6-159A1.2, RP13-638C3.6, KCNJ18, RP11-529F4.1, POU4F2, VTI1BP4, MTCO1P21, VWC2, RP11-240E2.2, EIF4BP2, DNAJB3P, KCNMB3P1, FEM1A, SLITRK1,
RP11-65E22.2, SYT14, SPDYE7P, MCOLN3, RP13-492C18.2, ST8SIA5, AC104131.1, RP11-249L21.4, HMGB1P46, NPM1P35, OR7C1, CBLL2, CEACAMP10, HNRNPCP6, RPS3AP39, SKA2P1, POU1F1, SALL3, SPATA2P1, SGO1P1, XPOTP1, RP11-20I20.1, RP1-136J15.5, FAM90A17, NEUROD4,
ATOH1, SOX1, SHISAL2B, AC092568.1, CEACAMP11, RP11-568G20.2, BCRP7, KCND2, DYNLL1P1, MTND3P22, CTC-575C13.4, RP11-552O4.2, SMIM18, SHC1P1, REXO1L6P, C2orf69P3, ZNF479, KCTD9P3, TCP10L3, RP3-481A17.1, RP11-311D14.1, RAX, RP11-272P10.3, CELF5, VN1R69P,
CUL4AP1, YPEL5P3, RP11-101E3.5, AKIRIN1P1, ZNF859P, FAM166AP2, RP11-551G24.3, RP11-447H19.2, MTND5P8, RP11-713C19.2, RP11-321E2.9, SOD2P1, UBE2V1P11, SYT12, MTND1P35, UNCX, RP11-321E2.7, PCNPP5, GRXCR1, SAGE2P, AL357140.1, LMOD2, LUZP4, KIF5C, RP11-321E2.8,
PTTG3P, AL356806.3, PSMA6P1, RP11-25J3.2, CCER2, SSXP10, SNRPD2P1, AC136352.2, RP11-211A18.2, ADAM24P, CRIPTOP2, C18orf63, RP5-837M10.1, AC004022.8, OSBPL9P2, PAICSP4, OR4C13, CELF3, AK4P6, SPHAR, KCNQ2, HNRNPH1P3, ISL1, USH2A, PSAPL1,
ANKRD36B, OR4D9, RP11-560B16.5, AP000361.2, BRAFP1, CNNM1, RP1-203P18.1, C10orf67, FDPSP2, CLK2P1, GAPDHP24, HSPB9, RP1-4G17.5, CHEK2P2, SLC31A1P1, RP1-179P9.3, CHCHD2P6, RP11-79L9.2, IRX2, PANX3, AC145141.1, LRTM2, RP4-792G4.3, ADAM11, RAC1P4,
SERINC4, ZMAT4, CRHR2, HNRNPA1P15, RP11-475E11.9, PCDH8, HMGB1P11, ZNF425, SPMAP2, RP11-666O2.4, ZNF536, ATP1B1P1, CDK5R2, TFAP2B, AC016734.2, SEZ6L, CAVIN4, RP11-301G23.1, TRIM45, RP11-656G20.1, TMEM25, AC009948.7, ACTL6B, HTR3B, KRT18P20,
AC005477.1, RP11-360O19.5, MSI1, PKIB, YWHAEP5, RRM2P3, RBFOX1, RP4-614C10.1, PRDX1P1, RP11-404F10.6, DBF4P1, BNIPL, GRID2IP, RPS2P48, TEKT2, UTS2B, RP11-160C18.2, LDHAL6FP, NRXN1, SEMA3E, INSM1, ZIM2, LLNLF-187D8.1, PCDHB18P, TPI1P1,
AC104057.1, HEPACAM2, H4C12, RPL7P11, PRKG2, TCERG1L, FZD3, CABP7, PPIL6, KLHL10, ZNF426, SYT8, PVRIG2P, ZNF676, DPY19L2P1, AC010287.1, PSG6, ZNF549, MTATP6P26, RP11-287D1.3, AHCYP4, SSX9P, KRT36, YBX1P1, AQP10
